Organism: Homo sapiens
Source: Harmonizome dataset NURSA Protein Complexes
Set type: protein complex
Association: protein-protein complex associations by identification of protein in complex recovered using IP-MS
Measurement: protein complex by immuno-precipitation followed by mass spectrometry

Genes (37):
BCAM CBR1 CCT8 DARS1 DCD DDX17 DDX39A DDX5 DSG1 DSP EEF1A2 GALNT5 GTF2I GTF2IRD2B HNRNPK HSPA2 HSPA5 HSPA6 HSPA8 LMNA MAP4K4 NAT10 NUCLEOLIN PCBP3 POLDIP3
RBBP7 RPL11 RPL8 TARDBP TOP2A TUBA1C TUBA3E TUBB TUBB2A TUBB4B TUBB6 VIM

Gene list: a-HCV9 ()
